Organism: Homo sapiens
Source: Enrichr library Rummagene transcription factors
Set type: gene sets mined from supplementary tables of open-access papers
Resource: https://rummagene.com/

Genes (509):
A4GALT, ABCC4, ABCD3, ABCF1, ABI1, ACAT2, ACBD5, ACOT11, ACTR2, ADARB1, ADGRG6, AFDN, AHCTF1, AHDC1, AIMP2, AKR1C1, AKR1C2, AKR1C3, AKR1C4, AKT3, ALDH3A2, ALDH8A1, ANGPTL3, ANKRD1, ANKRD16,
APBB1IP, APOBEC3B, APOBEC3D, APOBEC3F, APOBEC3G, APOBEC3H, AQP3, ARF5, ARHGAP29, ARHGAP33, ARHGEF9, ARID4B, ARID5B, ASPHD2, ATAT1, ATP1B4, ATP5MG, ATP5MGL, ATP5PF, ATPAF1, B9D1, BATF3, BCAN, BCL11A, BCL2L11,
BEX3, BIRC7, BRINP2, BRWD1, CARMIL1, CARS2, CASQ1, CAV1, CCDC93, CCHCR1, CCIN, CCL1, CCL11, CCL13, CCL2, CCL7, CCL8, CCZ1, CCZ1B, CD1D, CD40, CD55, CD93, CDA, CDC42EP3,
CDS2, CDSN, CECR2, CENPA, CEP68, CERK, CHIC1, CHML, CHST10, CIB4, CLIC6, CMPK2, CMTR1, CNIH3, CNNM1, CNST, COL13A1, COL18A1, COL19A1, COL6A1, COL6A2, COL6A3, COMT, COX6B1, CR1,
CR1L, CRABP2, CRYBA1, CSF2, CTNNBL1, CTSA, CYB5R3, CYLC2, CYRIA, CYSLTR2, D2HGDH, DDHD1, DDR1, DEGS1, DGCR2, DHRS3, DIDO1, DLEU7, DMKN, DNAJB6, DSCAM, DTNB, DUSP23, DYRK1B, EDN1,
EHBP1, ELOVL5, EPB41, EPHX1, EPN2, ERG, ESPN, ESS2, ETV2, ETV3, ETV3L, F3, FAM135A, FAM204A, FAM209A, FAM209B, FAM20C, FCGR1A, FCGR1BP, FERD3L, FERMT2, FFAR2, FKBP2, FMR1, FOXE3,
FOXO3, FOXO4, GADD45G, GAL3ST2, GCC1, GCLC, GCNT2, GDF7, GET1, GLIPR2, GLIS3, GMNN, GNE, GNL1, GPM6B, GPR137, GREB1, GRID1, GRM8, H1-5, H2AC18, H2AC19, H2AC20, H2AC4, H2AC8,
H2BC13, H2BC18, H6PD, HAUS7, HCST, HDDC2, HDHD3, HIC2, HIVEP2, HK1, HMGN1, HMX2, HOXA1, HOXA2, HOXA7, HOXA9, HPS4, HS3ST3B1, ID4, IER3, IER5L, IFNAR2, IFNGR2, IGSF8, IGSF9,
IL15RA, IL17RA, IL1A, IL1B, IL2RA, INSIG2, IRF4, ISG15, ITGA10, IVNS1ABP, KAT6B, KCNJ10, KCNJ9, KCNS1, KRABD5, LACC1, LAMP2, LAPTM4A, LBR, LDOC1, LIMK2, LIX1L, LPAR6, LRIG2, LRP8,
LRRC38, M1AP, MAFK, MAP2K6, MAP3K8, MAP4K2, MAPK7, MAPKAP1, MARCKS, MAS1, MASTL, MBOAT2, MCM3AP, MDC1, MDFIC, MECR, MEN1, MET, METTL25B, MFAP4, MGST3, MIPEP, MKNK1, MMP9, MOB3C,
MORC2, MORN1, MRPL39, MRPS2, MS4A1, MS4A6A, MS4A6E, MTRES1, MTRF1L, MX1, MX2, MXD1, MYO18A, MYOCD, MYPN, MYT1L, NAXE, NCAM2, NDUFB8, NEK8, NET1, NEUROG3, NFAM1, NFIL3, NINJ1,
NKAPL, NMB, NONO, NSL1, NUDT10, NUDT11, NUDT22, NUTM2A, NUTM2B, NUTM2D, NUTM2E, NUTM2F, NUTM2G, OCM, OCM2, OGN, OLFM1, OLFML2B, OPN3, OR2B6, OR2J1, OR2J2, OR2J3, OTOF, P2RX6,
P4HA2, PADI2, PADI6, PAPPA, PAXBP1, PDGFB, PDLIM4, PDPN, PEX19, PFKFB3, PGBD1, PGBD2, PHACTR1, PHF2, PIERCE1, PIGT, PINK1, PIPOX, PKD2L1, PLA2G2C, PLA2G2D, PLB1, PLCH2, PLEKHN1, PLP1,
PLTP, PNLDC1, PPP1R14B, PPP1R21, PPP2R5A, PRDM1, PRDM2, PREX1, PRKAB2, PRKACB, PRKCZ, PRL, PROX1, PRSS1, PRSS16, PRSS2, PRSS3, PRSS3P2, PTGES, PTGR1, PTPN20, RAB42, RANBP1, RAP1GAP, RBM34,
RC3H1, RCBTB2, RER1, RET, RFX3, RGS18, RGS3, RGS7, RGS9, RHOC, RMDN2, RNF112, RNF115, RNF182, RNF217, RO60, RPS16, RPS6KA4, RSAD2, RSU1, RTCB, RTN4R, SAMD11, SAMSN1, SBSN,
SCRN1, SDC4, SEC23B, SEC61B, SEMA4D, SEMG1, SEMG2, SERP2, SERPINB1, SERPINB9, SEZ6, SEZ6L, SH2D2A, SH2D5, SLAMF9, SLC19A1, SLC1A4, SLC20A1, SLC22A5, SLC25A18, SLC25A28, SLC39A11, SLC5A3, SLC5A7, SLC9A2,
SMCP, SMIM10L1, SMOC2, SMYD3, SNX10, SNX12, SOD2, SORBS1, SORCS3, SPATA31A1, SPATA31A3, SPATA31A5, SPATA31A6, SPATA31A7, SPATA31C1, SPATA31C2, SPATA31E1, SPATA45, SPIN4, SPSB1, SSBP3, STIP1, STK4, STX12, SV2A,
SYK, SYNGR1, TACR2, TACSTD2, TAF1, TAF12, TAF1L, TAFA3, TATDN3, TBC1D22B, TCP1, TEX26, TEX38, TFEC, TGFB1I1, TGFBR1, THBD, THEMIS2, THSD1, TLCD1, TMCO1, TMEM147, TMEM14B, TMEM14C, TMEM14DP,
TMEM14EP, TMEM184A, TMEM191B, TMEM191C, TMEM200A, TMOD1, TMTC4, TNFAIP3, TNFRSF19, TNFRSF25, TNFRSF4, TOGARAM2, TP53TG5, TPD52L1, TRAF3IP2, TRAM1L1, TREM2, TRIB2, TRIM14, TRIM39, TSPAN15, TSPO2, TUBB2A, TWIST1, TXLNB,
TYROBP, UCHL5, UCN3, UNC93A, USP16, USP18, USP41P, USP42, USP48, VARS2, VEGFB, VPS13D, WDR35, WDR43, WFDC12, WIPF3, WNT8B, WTAP, YME1L1, YTHDF2, ZBTB5, ZFAND3, ZKSCAN8, ZNF267, ZNF275,
ZNF335, ZNF438, ZNF618, ZNG1A, ZNG1B, ZNG1C, ZNG1E, ZNG1F, ZSWIM3

Gene list: PMC4726337-srep19705-s4.xls-M IFN-γ LPS Vs M --Unnamed 12 IRF6
Study: PMC4726337
